positive regulation of cell migration involved in sprouting angiogenesis
Sus scrofa, Gene Ontology annotations

Any process that increases the frequency, rate or extent of cell migration involved in sprouting angiogenesis. Cell migration involved in sprouting angiogenesis is the orderly movement of endothelial cells into the extracellular matrix in order to form new blood vessels contributing to the process of sprouting angiogenesis.

Identifier: GO:0090050
Parent terms: is a positive regulation of blood vessel endothelial cell migration; is a regulation of cell migration involved in sprouting angiogenesis
Regulates: positively regulates cell migration involved in sprouting angiogenesis
Aspect: biological process
Evidence codes: IBA biological aspect of ancestor; IEA electronic annotation; ISS sequence or structural similarity

Genes annotated directly (2):
- VEGFA (vascular endothelial growth factor A): involved in, IEA; ISS
- SRPX2 (sushi repeat containing protein X-linked 2): involved in, IBA; IEA

Genes annotated directly: involved in, IEA (14):
- ABL1 (ABL proto-oncogene 1, non-receptor tyrosine kinase)
- AKT3 (AKT serine/threonine kinase 3)
- ANXA1 (annexin A1)
- FGFBP1 (fibroblast growth factor binding protein 1)
- FOXC2 (forkhead box C2)
- GREM1 (gremlin 1, DAN family BMP antagonist)
- HDAC9 (histone deacetylase 9)
- HMOX1 (heme oxygenase 1)
- JCAD (junctional cadherin 5 associated)
- KDR (kinase insert domain receptor)
- NRP1 (neuropilin 1)
- PIK3C2A (phosphatidylinositol-4-phosphate 3-kinase catalytic subunit type 2 alpha)
- RHOJ (ras homolog family member J)
- TGFBR3 (transforming growth factor beta receptor 3)
